Disease: Hoffman's Reflex
Species: Homo sapiens
Database: DisGeNET, curated associations
UMLS: C0277839
Class: Finding

Associated genes (5):
- ABAT (4-aminobutyrate aminotransferase): score 0.30; CTD; 1 papers
- CHRNB2 (cholinergic receptor nicotinic beta 2 subunit): score 0.30; CTD; 1 papers
- PMP22 (peripheral myelin protein 22): score 0.30; CTD; 1 papers
- ATXN7 (ataxin 7): score 0.30; CTD; 1 papers
- TTPA (alpha tocopherol transfer protein): score 0.30; CTD; 1 papers
